carbohydrate derivative metabolic process
Homo sapiens, Harmonizome dataset GO Biological Process Annotations 2015

The chemical reactions and pathways involving carbohydrate derivative. (Gene Ontology, GO_1901135)

Link: http://amigo.geneontology.org/amigo/term/GO:1901135
Set type: biological process

Genes (708):
A3GALT2, A4GALT, A4GNT, ABCC5, ABHD10, ABHD12, ACACA, ACACB, ACLY, ACOT7, ACP3, ACP6, ADA, ADA2, ADAMTS12, ADAMTS13, ADAMTS9, ADCY1, ADCY10, ADCY2, ADCY3, ADCY4, ADCY5, ADCY6, ADCY7,
ADCY8, ADCY9, ADCYAP1, ADK, ADM, ADORA2A, ADSL, ADSS1, ADSS2, AGRN, AGXT2, AHCY, AHCYL1, AHCYL2, AICDA, AK1, AK2, AK3, AK5, AK9, AKR1B1, AKR1B10, AKR1C1, AKR1C2, AKR1C3,
AKR1C4, AKR7A2, AKT1, ALDH5A1, ALDOA, ALDOB, ALDOC, ALG1, ALG10, ALG10B, ALG11, ALG12, ALG13, ALG14, ALG2, ALG3, ALG5, ALG6, ALG8, ALG9, AMD1, AMDHD2, AMPD1, AMPD2, AMPD3,
ANGPT1, APIP, APOBEC1, APOBEC2, APOBEC3C, APOBEC3F, APOBEC3G, APOBEC3H, APRT, AQP1, ARSA, ARSB, ARSD, ARSF, ARSG, ARSH, ARSI, ARSJ, ARSK, ARSL, ASAH1, ASAH2, ASGR2, ATIC, ATP2B2,
ATP5F1A, ATP5F1B, ATP5F1C, ATP5F1D, ATP5F1E, ATP5MC1, ATP5MC2, ATP5MC3, ATP5ME, ATP5MF, ATP5MG, ATP5MGL, ATP5PB, ATP5PD, ATP5PF, ATP5PO, ATP6V0A1, ATP6V0A2, ATP6V0A4, ATP6V1A, ATP6V1B1, ATP6V1B2, ATP7A, B3GALT6, B3GAT1,
B3GAT2, B3GAT3, B3GNT1, B3GNT2, B3GNT3, B3GNT4, B3GNT5, B3GNT6, B3GNT7, B3GNT8, B4GALNT1, B4GALNT2, B4GALT1, B4GALT2, B4GALT3, B4GALT4, B4GALT5, B4GALT6, B4GALT7, BAD, BAX, BCAN, BGN, BHMT, BHMT2,
BMP2, BMPR1B, BMPR2, BPNT1, BPNT2, CACNB4, CAD, CALCRL, CANT1, CBR4, CD44, CDA, CEMIP, CERK, CHCHD10, CHI3L1, CHI3L2, CHIA, CHID1, CHIT1, CHP1, CHPF, CHPF2, CHST1, CHST11,
CHST12, CHST13, CHST14, CHST15, CHST2, CHST3, CHST4, CHST5, CHST6, CHST7, CHST8, CHST9, CHSY1, CHSY3, CLN3, CLN6, CMAS, CMPK1, CMPK2, CNMD, COASY, COL11A1, COL2A1, CREM, CROT,
CSGALNACT1, CSGALNACT2, CSPG4, CSPG5, CTBS, CTNS, CTPS1, CTPS2, CTSA, CWH43, CYTL1, DCAKD, DCK, DCN, DCTD, DERA, DGUOK, DHDDS, DHFR2, DHODH, DMAC2L, DNMT3A, DNMT3B, DNPH1, DOLK,
DOLPP1, DPAGT1, DPM1, DPM2, DPM3, DPYD, DPYS, DSE, DSEL, DTYMK, DUT, EDEM3, EGFLAM, ENPP1, ENPP4, ENPP7, ENTPD4, ENTPD5, ERH, ERP44, EXT1, EXT2, EXTL1, EXTL2, EXTL3,
FBP1, FBXO2, FBXO6, FGF2, FIGNL1, FMOD, FN3K, FOXC1, FOXL1, FUCA1, FUCA2, FUT8, FXN, G6PC1, G6PC2, G6PC3, G6PD, GAL3ST1, GAL3ST3, GAL3ST4, GALC, GALNS, GALNT5, GALT, GART,
GBA1, GBA2, GBA3, GBGT1, GCK, GCNT1, GFPT1, GFPT2, GFUS, GK, GK2, GLA, GLB1, GLCE, GLYR1, GM2A, GMDS, GMPPA, GMPPB, GMPR2, GMPS, GNE, GNMT, GNPDA1, GNPDA2,
GNPNAT1, GNS, GOLPH3, GPAT2, GPC1, GPC2, GPC3, GPC4, GPC5, GPC6, GPD1, GPD1L, GPD2, GPI, GPLD1, GUCA2B, GUCY1A1, GUCY1A2, GUCY1B1, GUCY2C, GUCY2D, GUCY2F, GUK1, GUSB, GXYLT1,
H6PD, HAS1, HAS2, HAS3, HEXA, HEXB, HGF, HGSNAT, HIBADH, HIF1A, HINT1, HK1, HK2, HK3, HKDC1, HMGCR, HMMR, HPRT1, HPSE, HPSE2, HS2ST1, HS3ST1, HS3ST2, HS3ST3A1, HS3ST3B1,
HS3ST4, HS3ST5, HS6ST1, HS6ST2, HS6ST3, HSPG2, HTR2B, HTR2C, HYAL1, HYAL2, HYAL3, HYAL4, IDS, IDUA, IGF1, IHH, IL15, IL17F, IL1B, IMPDH1, IMPDH2, ITGB8, ITIH1, ITIH2, ITIH3,
ITIH4, ITIH5, ITIH6, ITPA, KERA, KIT, LARGE1, LDHC, LPCAT3, LPCAT4, LUM, LYG1, LYG2, LYVE1, MACROD1, MACROD2, MAMDC2, MANBA, MAPDA, MAT1A, MAT2A, MAT2B, MBD4, MBOAT1, MCCC2,
MCEE, MGAT1, MLYCD, MPDU1, MPG, MPI, MPPE1, MRI1, MSH2, MT-ATP6, MT-ATP8, MT-CO1, MTAP, MTHFR, MTO1, MUTYH, MVD, NADK, NAGA, NAGK, NAGLU, NANP, NANS, NCAN, NDNF,
NDST1, NDST2, NDST3, NDST4, NDUFS1, NEU1, NEU2, NEU3, NEU4, NGLY1, NIPSNAP2, NME1, NME3, NME4, NME5, NME6, NME7, NME8, NME9, NPL, NPPA, NPPB, NPPC, NPR1, NPR2,
NSF, NT5C, NT5C1A, NT5C2, NT5C3A, NT5E, NT5M, NTHL1, NUDT1, NUDT15, NUDT16, NUDT18, NUDT7, NUDT9, OARD1, OCLN, OGA, OGG1, OGN, OMD, OSGEP, OSGEPL1, OVGP1, PAICS, PANK1,
PANK2, PANK3, PANK4, PAPSS1, PAPSS2, PCSK6, PDE10A, PDE11A, PDE1A, PDE1B, PDE2A, PDE3A, PDE3B, PDE4A, PDE4B, PDE4C, PDE4D, PDE5A, PDE6A, PDE6B, PDE7A, PDE7B, PDE8A, PDE8B, PDGFRB,
PFAS, PFKFB1, PFKFB2, PFKFB3, PFKFB4, PFKL, PFKM, PFKP, PGAP2, PGAP3, PGD, PGLS, PGLYRP1, PGLYRP2, PGLYRP3, PGLYRP4, PGM2, PGM3, PHLDA1, PIGA, PIGB, PIGC, PIGF, PIGG, PIGH,
PIGL, PIGO, PIGU, PIGV, PIGW, PIGY, PIGZ, PIM1, PKLR, PLA1A, PLA2G10, PLA2G12A, PLA2G1B, PLA2G2A, PLA2G2D, PLA2G2E, PLA2G2F, PLA2G4A, PLA2G4D, PLA2G4E, PLA2G4F, PLA2G5, PLAAT3, PLSCR1, PMM1,
PMM2, PNLIPRP2, PNP, PORCN, PPARD, PPAT, PPCDC, PPCS, PRELP, PRKAG2, PRPS1, PRPS1L1, PRPS2, PRTFDC1, PSAP, PTDSS1, PTDSS2, PTGDR, PTH, PTHLH, PXYLP1, PYGL, PYURF, QTRT1, QTRT2,
RAMP2, RENBP, RFK, RFT1, RNASEH2B, RORA, RP2, RPE, RPEL1, RPIA, RRM1, RRM2, RRM2B, SAMHD1, SDC1, SDC2, SDC3, SDC4, SERAC1, SERINC1, SERINC2, SERINC3, SERINC5, SGSH, SHPK,
SLC17A5, SLC25A13, SLC25A25, SLC26A1, SLC26A2, SLC27A1, SLC2A4, SLC34A1, SLC35A1, SLC35A3, SLC35B2, SLC35B3, SLC35D1, SLC35D2, SLC66A3, SLC9A1, SMPD1, SMPD2, SMPD3, SMPD4, SMUG1, SPACA3, SPOCK2, SPOCK3, SRD5A3,
ST3GAL1, ST3GAL2, ST3GAL3, ST3GAL4, ST3GAL5, ST3GAL6, ST6GAL1, ST6GAL2, ST6GALNAC1, ST6GALNAC2, ST6GALNAC3, ST6GALNAC4, ST6GALNAC5, ST6GALNAC6, ST8SIA1, ST8SIA2, ST8SIA3, ST8SIA4, ST8SIA5, ST8SIA6, STAB2, STOML2, STS, STT3B, SULF1,
SULF2, SULT1A1, SULT1A2, SULT1B1, SULT1C2, SULT1C4, SULT1E1, SULT2A1, SULT2B1, SULT4A1, SUMF1, SURF1, TAAR1, TALDO1, TBPL1, TCIRG1, TDG, TEFM, TGDS, TGFB1, TH, TK1, TK2, TKT, TNIP1,
TP53RK, TPI1, TRMT61B, TYMP, TYMS, TYW5, UAP1, UCK1, UCK2, UCKL1, UCN2, UGCG, UGDH, UGGT1, UGGT2, UGP2, UGT8, UMPS, UNG, UPB1, UPP1, UPP2, UPRT, UQCRB, UQCRC1,
UQCRC2, UQCRH, UST, UXS1, VCAN, VPS9D1, XYLT1, XYLT2
